Organism: Homo sapiens
Source: ChEA3 tissue library, innate immunity
Content: genes co-expressed with the factor in samples of this tissue

Co-expressed genes (299):
RUNX1, ASAP1, ADGRE2, VASP, PPARD, ITGA5, SIK3, MTF1, SYVN1, STK10, SRF, FHIP1B, DOT1L, FBRS, MRTFA, TJAP1, ARHGEF2, AKIRIN2, PRKCD, ZNF513, RHBDF2, NLRP3, ELL, VPS37C, CRTC2,
JUNB, MED15, ZNF335, USB1, DSE, DGAT2, R3HDM4, UBE2Q1, MSL3, SBNO2, SUSD6, ZC3H12A, ABL2, SLC9A8, GMIP, NXF1, FMNL3, DUSP6, ZNF697, PLAGL2, REXO1, SACK1H, E2F4, CDC42SE1, AC013461.1,
KLF9, NDEL1, RP3-342P20.2, ZNF707, SH3BP2, PGS1, PLK3, BCL7B, RTEL1-TNFRSF6B, STAT6, NDRG1, SLC43A3, IL4R, SMAP2, EFHD2, YBX3, BIN3, ATF6B, MLLT6, BMAL1, OTUD5, HGS, N4BP1, HIVEP3, FURIN,
LCP2, ZNF646, RASSF5, LRRC8C, NFKBIA, CD55, SAMD4B, RP11-153M7.1, DENND4B, IL1B, IFNGR2, AMPD3, SP2, PTPRE, YY1AP1, MICAL2, SPATA2, ZNF384, PPP1R18, ACSL5, DOCK5, HSF1, CCNK, PDE4A, CD33,
NAMPT, ITPRIP, ZNF319, CC2D1B, HLX, RP11-488L18.4, MFSD2A, FAM157A, CAMTA2, TMEM214, ZSWIM4, MXD1, STX3, SMURF1, KCND1, PSTPIP2, ZNF274, PLAUR, SZT2, ICAM5, HDAC7, CLK2, TUT7, BRD2, IL6R,
MARK2, CD44, DHX34, NPLOC4, TRPA1, BRPF1, STXBP2, EML3, SNX9, FMNL1, ZBTB22, RP11-486B10.4, SERPINB8, ANPEP, TMEM39A, KCNMB1, UBALD1, ELF4, ZDHHC5, SCAF4, NKIRAS2, MTND2P28, CTD-3214H19.4, TGFB1, SCARF1,
MAP3K11, HCK, NFKBIZ, SIRPA, RAB43, FBXL6, SRPRA, ZNF687, SLC22A4, JARID2, TOR4A, PNPLA1, SLC26A6, ERMAP, DAP, ATG2A, SUPT7L, YRDC, ZC3H3, RELA, IRAK2, RP4-669L17.8, RPS6KA3, DTX2P1, MAFK,
TMEM185B, BTBD19, PNRC1, GORAB, SUPT6H, CA5BP1, STX11, NFE2L2, PIM3, PTPRJ, MBD2, TICAM1, FBXL12, UBAP1, BICRA, GSK3A, ZBTB7B, AGAP6, LILRB3, PTPN2, PHRF1, TAF1C, RBM22, ARAF, SZRD1,
BCKDK, FIZ1, TYK2, OLIG2, DXO, PPT1, FYRD1, RP11-206L10.2, RP11-274B21.4, ZCCHC2, MAP2K7, ETS2, TFE3, CASP4, S100A11, TSC22D4, TIMP1, ATXN7L2, APOBR, RP11-34P13.15, FOSL2, TNFAIP3, AP3D1, BCL3, CD53,
HMGA1, RP11-274B21.3, PSD4, CDKN1A, IER3, CHFR, ZBTB7A, TP53BP2, ATP2B1, ADPGK, CTDP1, VDR, LRP10, ZNF787, ITGAX, PTGER4, NTSR1, SLC9A1, GPR108, TLR2, STARD8, MCTP1, RFX8, VSIG2, EGR2,
VAV1, PIK3CB, BMP6, ELL2, NUMB, CUX1, PACSIN2, DNAJB12, CHST11, ZNF597, PLEKHM1P1, NIBAN2, LRCH1, ADAM15, UXS1, VPS9D1, CANT1, CLDN15, FKRP, RELT, RNF149, TRIM11, B4GALT1, ETHE1, IKBKG,
FCAR, OR2B11, PRR14, GLULP5, NOD2, HRH2, ZNF804A, ABRAXAS2, CNOT11, PER2, RILPL2, ZNF710, MSRA, CES2, GMEB2, OTUD4, NAA60, ZXDC, PPRC1, RFFL, MTRR, POU2F2, TGIF1, ITGB2

Transcription factor: BCL6 (BCL6 transcription repressor)
